Gene set: PMC3958134-tx400402j Si 004.xlsx-PS down-Unnamed 7
Species: Homo sapiens
Database: Enrichr library Rummagene signatures
Study: PMC3958134
Set type: gene sets mined from supplementary tables of open-access papers
Resource: https://rummagene.com/

Labelled down (169):
ABCA5, ABHD14A, AGBL1, AGBL2, AKAP9, ARHGAP15, ARX, ATP9A, BCO1, BCOR, CA4, CACHD1, CAVIN3, CCDC136, CCDC177, CCKBR, CCNG2, CDH2, CDH8, CEMIP2, CFAP210, CLP1, CNKSR2, CNPY1, CNTN2,
CRYBA4, CTNND2, CXCR4, DAZ1, DAZ2, DAZ3, DAZ4, DAZL, DENND11, DENND1B, DLK1, DLL1, DRD4, DYNLT2, ECPAS, ELP4, ERAP1, F2RL2, FBN1, FBXL14, FEZF2, FNDC5, FYB2, FZD2, FZD5,
GADD45G, GALNT10, GALP, GARIN1B, GLIS3, GPC3, GPLD1, GREB1L, H2AC4, H2AC8, H2BC13, H2BC5, HDAC9, HES5, HESX1, HIF3A, HNRNPC, HNRNPCL1, HNRNPCL2, HNRNPCL4, HS3ST3B1, IGDCC4, IL1RAPL1, KAT2B, KCND2,
KCNH5, KCNJ13, KCNK10, KIF13A, KIF23, KIZ, LCTL, LIM2, LMO3, LRP2, LRRC34, LRRC3B, LRRC4, LRRN1, MAB21L2, MAK, MAMDC2, ME3, MFAP3L, MICAL1, MOSMO, MYCL, MYCLP1, NAV1, NFATC4,
NKAIN3, NKAIN4, NR2E1, NRIP3, OTX2, PAX6, PCDH18, PCDHB4, PCDHB7, PITPNM3, PLXNC1, POU3F1, PPP1R9A, PRDM16, PRSS23, PRUNE2, PTX3, RASSF10, RBM24, RGMA, RND2, RNF130, RSPO2, SALL2, SALL3,
SALL4, SCAF4, SCCPDH, SCUBE2, SCUBE3, SERPINF1, SFRP1, SFRP2, SHISA2, SIX3, SLC27A3, SLC6A16, SLC6A8, SMAD1, SMOC1, SNX25, SOX1, SOX11, SOX2, SP8, STAT5B, STOX1, STXBP4, SULF1, TBC1D30,
TMEM178A, TMEM18, TMEM74, TMEM88, TNFRSF19, TOX3, TPBG, TRPC4, USP49, VCAM1, WDFY1, WDFY3, WFIKKN1, WNT5B, ZC3H12C, ZEB2, ZNF385B, ZNF503, ZPLD1
